Organism: Mus musculus
Source: Alliance of Genome Resources curated wild-type expression
Aspect: anatomical structure

Genes expressed here (149):
- Abcg1 (ATP binding cassette subfamily G member 1): (TS22, RNA in situ) PMID:34321999
- Acadl (acyl-Coenzyme A dehydrogenase, long-chain): (TS22, RNA in situ) PMID:34321999
- Acta2 (actin alpha 2, smooth muscle, aorta): (TS20, immunohistochemistry) PMID:40097733
- Adamts1 (ADAM metallopeptidase with thrombospondin type 1 motif 1): (TS22, RNA in situ) PMID:34321999
- Add3 (adducin 3): (TS22, RNA in situ) PMID:34321999
- Adgra2 (adhesion G protein-coupled receptor A2): (TS22, RNA in situ) PMID:34321999
- Adgrb1 (adhesion G protein-coupled receptor B1): (TS23, immunohistochemistry) PMID:23020941
- Adgrf5 (adhesion G protein-coupled receptor F5): (TS26, RT-PCR) PMID:18483404
- Adgrl4 (adhesion G protein-coupled receptor L4): (TS26, RT-PCR) PMID:18483404; (TS28, knock-in reporter) PMID:28806758
- Angptl4 (angiopoietin-like 4): (TS22, RNA in situ) PMID:34321999
- Anxa2 (annexin A2): (TS22, RNA in situ) PMID:34321999
- Anxa5 (annexin A5): (TS22, RNA in situ) PMID:34321999
- Anxa6 (annexin A6): (TS22, RNA in situ) PMID:34321999
- Arc (activity regulated cytoskeletal-associated protein): (TS22, RNA in situ) PMID:34321999
- Arhgap29 (Rho GTPase activating protein 29): (TS22, RNA in situ) PMID:34321999
- Arhgap31 (Rho GTPase activating protein 31): (TS22, RNA in situ) PMID:34321999
- Bgn (biglycan): (TS22, RNA in situ) PMID:34321999
- Ca2 (carbonic anhydrase 2): (TS22, RNA in situ) PMID:34321999
- Casp8 (caspase 8): (TS22, RNA in situ) PMID:34321999
- Cav1 (caveolin 1, caveolae protein): (TS26, immunohistochemistry) PMID:11331305
- Ccnb2 (cyclin B2): (TS22, RNA in situ) PMID:34321999
- Ccnd2 (cyclin D2): (TS22, RNA in situ) PMID:34321999
- Cd34 (CD34 antigen): (TS21, immunohistochemistry) PMID:7528578
- Cd81 (CD81 antigen): (TS22, RNA in situ) PMID:34321999
- Cd9 (CD9 antigen): (TS22, RNA in situ) PMID:34321999
- Cdc20 (cell division cycle 20): (TS22, RNA in situ) PMID:34321999
- Cdh5 (cadherin 5): (TS19, RNA in situ) PMID:8555485; (TS26, immunohistochemistry) PMID:11331305; 5 more
- Cdk1 (cyclin dependent kinase 1): (TS22, RNA in situ) PMID:34321999
- Cldn5 (claudin 5): (TS28, immunohistochemistry) PMID:40097733; (TS20, immunohistochemistry) PMID:40097733; 1 more
- Cnn2 (calponin 2): (TS22, RNA in situ) PMID:34321999
- Col18a1 (collagen, type XVIII, alpha 1): (TS22, RNA in situ) PMID:34321999
- Col4a1 (collagen, type IV, alpha 1): (TS22, RNA in situ) PMID:34321999
- Col5a2 (collagen, type V, alpha 2): (TS22, RNA in situ) PMID:34321999
- Creb3l2 (cAMP responsive element binding protein 3-like 2): (TS22, RNA in situ) PMID:34321999
- Csrp1 (cysteine and glycine-rich protein 1): (TS22, RNA in situ) PMID:34321999
- Dag1 (dystroglycan 1): (TS24, immunohistochemistry) PMID:15351499
- Dbp (D site albumin promoter binding protein): (TS28, RNA in situ) PMID:40097733; (TS20, RNA in situ) PMID:40097733
- Dlk1 (delta like non-canonical Notch ligand 1): (TS22, RNA in situ) PMID:34321999
- Dok4 (docking protein 4): (TS22, RNA in situ) PMID:34321999
- Dusp3 (dual specificity phosphatase 3 (vaccinia virus phosphatase VH1-related)): (TS22, RNA in situ) PMID:34321999
- Dusp6 (dual specificity phosphatase 6): (TS22, RNA in situ) PMID:34321999
- Efna1 (ephrin A1): (TS22, RNA in situ) PMID:34321999
- Elk3 (ETS transcription factor ELK3): (TS22, RNA in situ) PMID:34321999
- Emp1 (epithelial membrane protein 1): (TS22, RNA in situ) PMID:34321999
- Epas1 (endothelial PAS domain protein 1): (TS23, RNA in situ) PMID:9178256; (TS21, RNA in situ) PMID:9545558
- Ets1 (Ets proto-oncogene 1, transcription factor): (TS22, RNA in situ) PMID:34321999
- Fermt2 (fermitin family member 2): (TS22, RNA in situ) PMID:34321999
- Fermt3 (fermitin family member 3): (TS22, RNA in situ) PMID:34321999
- Fkbp10 (FK506 binding protein 10): (TS22, RNA in situ) PMID:34321999
- Fktn (fukutin): (TS24, immunohistochemistry) PMID:15351499
- Fli1 (Fli1 proto-oncogene, ETS transcription factor): (TS22, RNA in situ) PMID:34321999
- Flt1 (FMS-like tyrosine kinase 1): (TS23, knock-in reporter) PMID:8875071
- Flvcr2 (feline leukemia virus subgroup C cellular receptor 2): (TS22, RNA in situ) PMID:34321999
- Fn1 (fibronectin 1): (TS22, RNA in situ) PMID:34321999
- Foxq1 (forkhead box Q1): (TS20, RNA in situ) PMID:40097733; (TS28, RNA in situ) PMID:40097733
- Fzd10 (frizzled class receptor 10): (TS20, immunohistochemistry) PMID:28126591; (TS20, RNA in situ) PMID:28126591; 1 more
- Fzd6 (frizzled class receptor 6): (TS20, RNA in situ) PMID:17582687; (TS22, RNA in situ) PMID:34321999
- Gdpd2 (glycerophosphodiester phosphodiesterase domain containing 2): (TS22, RNA in situ) PMID:34321999
- Gja5 (gap junction protein, alpha 5): (TS22, RNA in situ) PMID:34321999
- Gnai2 (G protein subunit alpha i2): (TS22, RNA in situ) PMID:34321999
- Grb10 (growth factor receptor bound protein 10): (TS22, RNA in situ) PMID:34321999
- H2ac25 (H2A clustered histone 25): (TS22, RNA in situ) PMID:34321999
- H2az1 (H2A.Z variant histone 1): (TS22, RNA in situ) PMID:34321999
- H4c9 (H4 clustered histone 9): (TS22, RNA in situ) PMID:34321999
- Hilpda (hypoxia inducible lipid droplet associated): (TS26, RT-PCR) PMID:18483404
- Hmgb2 (high mobility group box 2): (TS22, RNA in situ) PMID:34321999
- Homer1 (homer scaffolding protein 1): (TS22, immunohistochemistry) PMID:32070057
- Homer2 (homer scaffolding protein 2): (TS22, immunohistochemistry) PMID:32070057
- Homer3 (homer scaffolding protein 3): (TS22, immunohistochemistry) PMID:32070057
- Id1 (inhibitor of DNA binding 1, HLH protein): (TS22, RNA in situ) PMID:34321999
- Id3 (inhibitor of DNA binding 3): (TS22, RNA in situ) PMID:34321999
- Ifngr1 (interferon gamma receptor 1): (TS22, RNA in situ) PMID:34321999
- Igf2 (insulin-like growth factor 2): (TS22, RNA in situ) PMID:34321999
- Igf2r (insulin-like growth factor 2 receptor): (TS22, RNA in situ) PMID:34321999
- Itga4 (integrin alpha 4): (TS22, RNA in situ) PMID:34321999
- Itgb1 (integrin beta 1 (fibronectin receptor beta)): (TS22, immunohistochemistry) PMID:21127017; (TS22, RNA in situ) PMID:34321999
- Itm2a (integral membrane protein 2A): (TS22, RNA in situ) PMID:34321999
- Itm2b (integral membrane protein 2B): (TS22, RNA in situ) PMID:34321999
- Jup (junction plakoglobin): (TS22, RNA in situ) PMID:34321999
- Kdr (kinase insert domain protein receptor): (TS21, immunohistochemistry) PMID:29115376; (TS25, RNA in situ) PMID:8555485; 1 more
- Kif20a (kinesin family member 20A): (TS22, RNA in situ) PMID:34321999
- Kitl (kit ligand): (TS22, RNA in situ) PMID:34321999
- Klf2 (Kruppel-like transcription factor 2 (lung)): (TS22, RNA in situ) PMID:34321999
- Lama4 (laminin, alpha 4): (TS22, RNA in situ) PMID:34321999
- Lamb1 (laminin B1): (TS22, RNA in situ) PMID:34321999
- Lamb2 (laminin, beta 2): (TS22, RNA in situ) PMID:34321999
- Lamc1 (laminin, gamma 1): (TS22, RNA in situ) PMID:7882992
- Lef1 (lymphoid enhancer binding factor 1): (TS22, RNA in situ) PMID:34321999
- Lhfpl2 (lipoma HMGIC fusion partner-like 2): (TS22, RNA in situ) PMID:34321999
- Lims1 (LIM and senescent cell antigen-like domains 1): (TS22, RNA in situ) PMID:34321999
- Lmo2 (LIM domain only 2): (TS22, RNA in situ) PMID:34321999
- Lyn (Lyn proto-oncogene, Src family tyrosine kinase): (TS20, RNA in situ) PMID:7589891
- Mest (mesoderm specific transcript): (TS22, RNA in situ) PMID:34321999
- Myh9 (myosin, heavy polypeptide 9, non-muscle): (TS19, immunohistochemistry) PMID:14594953; (TS22, RNA in situ) PMID:34321999
- Mylip (myosin regulatory light chain interacting protein): (TS22, RNA in situ) PMID:34321999
- Myo1c (myosin IC): (TS22, RNA in situ) PMID:34321999
- Nherf2 (NHERF family PDZ scaffold protein 2): (TS26, RT-PCR) PMID:18483404
- Nid1 (nidogen 1): (TS22, RNA in situ) PMID:34321999
- Nos3 (nitric oxide synthase 3, endothelial cell): (TS23, RNA in situ) PMID:24155296
- Notch4 (notch 4): (TS22, RNA in situ) PMID:34321999
- Nrarp (Notch-regulated ankyrin repeat protein): (TS22, RNA in situ) PMID:34321999
- Nrros (negative regulator of reactive oxygen species): (TS22, RNA in situ) PMID:34321999
- Nwd1 (NACHT and WD repeat domain containing 1): (TS28, immunohistochemistry) PMID:30004576
- Ocln (occludin): (TS26, immunohistochemistry) PMID:11331305
- Parvb (parvin, beta): (TS22, RNA in situ) PMID:34321999
- Pdcd10 (programmed cell death 10): (TS22, RNA in situ) PMID:16455310
- Pdgfrb (platelet derived growth factor receptor, beta polypeptide): (TS23, immunohistochemistry) PMID:23020941
- Pdzrn3 (PDZ domain containing RING finger 3): (TS28, immunohistochemistry) PMID:28143902
- Pecam1 (platelet/endothelial cell adhesion molecule 1): (TS23, immunohistochemistry) PMID:23020941; (TS28, immunohistochemistry) PMID:28143902; 6 more
- Pfkp (phosphofructokinase, platelet): (TS22, RNA in situ) PMID:34321999
- Pgf (placental growth factor): (TS24, immunohistochemistry) PMID:26646502; (TS20, immunohistochemistry) PMID:26646502
- Plagl1 (pleiomorphic adenoma gene-like 1): (TS20, RNA in situ) PMID:40097733
- Plat (plasminogen activator, tissue): (TS22, RNA in situ) PMID:34321999
- Plk2 (polo like kinase 2): (TS22, RNA in situ) PMID:34321999
- Plod1 (procollagen-lysine, 2-oxoglutarate 5-dioxygenase 1): (TS22, RNA in situ) PMID:34321999
- Plxdc2 (plexin domain containing 2): (TS22, RNA in situ) PMID:34321999
- Prdx1 (peroxiredoxin 1): (TS22, RNA in situ) PMID:34321999
- Prnp (prion protein): (TS22, RNA in situ) PMID:34321999
- Ptprg (protein tyrosine phosphatase receptor type G): (TS17, knock-in reporter) PMID:16782895; (TS20, knock-in reporter) PMID:16782895
- Ralb (Ras like proto-oncogene B): (TS22, RNA in situ) PMID:34321999
- Ramp2 (receptor (calcitonin) activity modifying protein 2): (TS26, RT-PCR) PMID:18483404; (TS22, RNA in situ) PMID:34321999
- Rasip1 (Ras interacting protein 1): (TS26, RT-PCR) PMID:18483404
- Slc2a1 (solute carrier family 2 (facilitated glucose transporter), member 1): (TS21, RNA in situ) PMID:10965149; (TS22, immunohistochemistry) PMID:28126591; 1 more
- Slc40a1 (solute carrier family 40 (iron-regulated transporter), member 1): (TS22, RNA in situ) PMID:34321999
- Slc43a3 (solute carrier family 43, member 3): (TS26, RT-PCR) PMID:18483404
- Slc4a1 (solute carrier family 4 (anion exchanger), member 1): (TS22, RNA in situ) PMID:34321999
- Slco1c1 (solute carrier organic anion transporter family, member 1c1): (TS22, RNA in situ) PMID:34321999
- Sparc (secreted acidic cysteine rich glycoprotein): (TS22, RNA in situ) PMID:34321999
- Sparcl1 (SPARC-like 1): (TS23, RNA in situ) PMID:9199668
- Spry4 (sprouty RTK signaling antagonist 4): (TS22, RNA in situ) PMID:34321999
- Stab1 (stabilin 1): (TS22, RNA in situ) PMID:34321999
- Stmn2 (stathmin-like 2): (TS28, RNA in situ) PMID:40097733; (TS20, RNA in situ) PMID:40097733
- Tagln2 (transgelin 2): (TS22, RNA in situ) PMID:34321999
- Tcn2 (transcobalamin 2): (TS22, RNA in situ) PMID:34321999
- Tek (TEK receptor tyrosine kinase): (TS22, RNA in situ) PMID:34321999; (TS22, immunohistochemistry) PMID:21127017; 1 more
- Tfpi (tissue factor pathway inhibitor): (TS22, RNA in situ) PMID:34321999
- Tgfb1i1 (transforming growth factor beta 1 induced transcript 1): (TS22, RNA in situ) PMID:34321999
- Thbd (thrombomodulin): (TS28, immunohistochemistry) PMID:28306049
- Tjp1 (tight junction protein 1): (TS26, immunohistochemistry) PMID:11331305; (TS23, immunohistochemistry) PMID:10320755; 1 more
- Tlr3 (toll-like receptor 3): (TS22, RNA in situ) PMID:34321999
- Tmed10 (transmembrane p24 trafficking protein 10): (TS22, RNA in situ) PMID:34321999
- Tmsb4x (thymosin, beta 4, X chromosome): (TS20, RNA in situ) PMID:7739809
- Top2a (topoisomerase (DNA) II alpha): (TS22, RNA in situ) PMID:34321999
- Txnip (thioredoxin interacting protein): (TS22, RNA in situ) PMID:34321999
- Vegfa (vascular endothelial growth factor A): (TS24, immunohistochemistry) PMID:26646502; (TS20, immunohistochemistry) PMID:26646502
- Vtn (vitronectin): (TS22, RNA in situ) PMID:34321999
- Vwf (Von Willebrand factor): (TS22, RNA in situ) PMID:34321999
- Wls (wntless WNT ligand secretion mediator): (TS22, RNA in situ) PMID:34321999
- Wwtr1 (WW domain containing transcription regulator 1): (TS22, RNA in situ) PMID:34321999

Further genes annotated to more specific terms (31):
- Acvrl1 (activin A receptor, type II-like 1)
- Ahsp (alpha hemoglobin stabilizing protein)
- Alas2 (aminolevulinic acid synthase 2, erythroid)
- Anxa3 (annexin A3)
- Ccnb1 (cyclin B1)
- Cdkn2a (cyclin dependent kinase inhibitor 2A)
- Col3a1 (collagen, type III, alpha 1)
- Cspg4 (chondroitin sulfate proteoglycan 4)
- Csrp2 (cysteine and glycine-rich protein 2)
- Ctnna1 (catenin alpha 1)
- Egfl7 (EGF-like domain 7)
- Emcn (endomucin)
- Ephb4 (Eph receptor B4)
- F8 (coagulation factor VIII)
- Foxc1 (forkhead box C1)
- Foxo1 (forkhead box O1)
- Gng11 (guanine nucleotide binding protein (G protein), gamma 11)
- Itgav (integrin alpha V)
- Jam2 (junction adhesion molecule 2)
- Ly86 (lymphocyte antigen 86)
- Mcam (melanoma cell adhesion molecule)
- Mir451a (microRNA 451a)
- Myh11 (myosin, heavy polypeptide 11, smooth muscle)
- Ostf1 (osteoclast stimulating factor 1)
- Plpp3 (phospholipid phosphatase 3)
- Serpinh1 (serine (or cysteine) peptidase inhibitor, clade H, member 1)
- Slc7a1 (solute carrier family 7 (cationic amino acid transporter, y+ system), member 1)
- Tbx18 (T-box18)
- Tbx2 (T-box 2)
- Uqcc3 (ubiquinol-cytochrome c reductase complex assembly factor 3)
- Vim (vimentin)

Structure: brain vascular element
Identifier: EMAPA:35186
Parent terms: is a central nervous system vascular element; part of brain
Child terms with annotated genes: forebrain vascular element (42); midbrain vascular element (9); hindbrain vascular element (4)
